ATE1
Homo sapiens, miEAA, miRTarBase mature

microRNAs (3):
hsa-let-7b-5p, hsa-miR-130b-3p, hsa-miR-335-5p
